# blood vessel development (GO:0001568)

Organism: Mus musculus
Source: miEAA, GO Annotations indirect mature

microRNAs (176):
mmu-miR-92b-3p, mmu-miR-466n-5p, mmu-miR-703, mmu-miR-25-3p, mmu-miR-1968-5p, mmu-miR-466b-3p, mmu-miR-23a-3p, mmu-miR-145b, mmu-miR-214-3p, mmu-miR-21a-5p, mmu-miR-344d-3p, mmu-miR-466o-3p, mmu-miR-101b-3p, mmu-miR-210-3p, mmu-miR-3082-5p, mmu-miR-410-3p, mmu-miR-129-5p, mmu-miR-377-3p, mmu-miR-3090-3p, mmu-miR-1190, mmu-miR-107-3p, mmu-miR-677-5p, mmu-miR-451a, mmu-miR-1187, mmu-let-7b-5p,
mmu-miR-362-5p, mmu-miR-543-3p, mmu-miR-3057-3p, mmu-miR-145a-5p, mmu-miR-29a-3p, mmu-miR-1199-5p, mmu-miR-486a-5p, mmu-miR-324-3p, mmu-miR-466d-5p, mmu-miR-16-1-3p, mmu-miR-20b-5p, mmu-miR-344e-3p, mmu-miR-467f, mmu-miR-17-5p, mmu-miR-297b-5p, mmu-miR-669f-3p, mmu-miR-141-3p, mmu-miR-19a-3p, mmu-miR-362-3p, mmu-miR-30c-5p, mmu-miR-669d-5p, mmu-miR-106b-5p, mmu-miR-340-5p, mmu-miR-144-3p, mmu-miR-378a-3p,
mmu-miR-297a-5p, mmu-miR-369-3p, mmu-miR-322-5p, mmu-miR-499-5p, mmu-miR-672-3p, mmu-miR-199a-5p, mmu-miR-466m-5p, mmu-miR-495-3p, mmu-miR-139-5p, mmu-miR-450b-3p, mmu-miR-16-5p, mmu-miR-34b-5p, mmu-miR-223-3p, mmu-miR-93-5p, mmu-miR-8118, mmu-miR-539-3p, mmu-miR-136-5p, mmu-miR-384-3p, mmu-miR-694, mmu-miR-5113, mmu-miR-155-5p, mmu-miR-101a-3p, mmu-miR-770-5p, mmu-miR-1906, mmu-miR-19b-3p,
mmu-miR-367-3p, mmu-miR-7a-5p, mmu-miR-31-5p, mmu-miR-200b-3p, mmu-miR-3065-5p, mmu-miR-1907, mmu-miR-137-3p, mmu-miR-466j, mmu-miR-709, mmu-miR-10a-5p, mmu-miR-654-3p, mmu-miR-181c-5p, mmu-miR-7b-5p, mmu-miR-5101, mmu-miR-298-5p, mmu-miR-9-5p, mmu-miR-297c-5p, mmu-miR-184-3p, mmu-miR-20a-5p, mmu-miR-503-3p, mmu-miR-153-3p, mmu-miR-767, mmu-miR-883a-5p, mmu-miR-2136, mmu-miR-1264-3p,
mmu-miR-1b-5p, mmu-miR-466c-3p, mmu-miR-466f, mmu-miR-466h-5p, mmu-miR-466f-3p, mmu-miR-27b-3p, mmu-miR-511-3p, mmu-miR-466p-3p, mmu-miR-181a-5p, mmu-miR-374c-5p, mmu-miR-363-3p, mmu-miR-3100-5p, mmu-miR-425-5p, mmu-miR-758-3p, mmu-miR-466i-5p, mmu-miR-27a-5p, mmu-miR-294-5p, mmu-miR-497a-5p, mmu-miR-26a-5p, mmu-miR-370-3p, mmu-miR-150-5p, mmu-miR-381-3p, mmu-miR-761, mmu-let-7i-5p, mmu-miR-24-3p,
mmu-miR-291a-3p, mmu-miR-467e-5p, mmu-miR-466f-5p, mmu-miR-30e-5p, mmu-miR-32-5p, mmu-miR-466a-5p, mmu-miR-146a-5p, mmu-miR-195a-5p, mmu-miR-27a-3p, mmu-miR-92a-3p, mmu-miR-10b-5p, mmu-miR-181c-3p, mmu-miR-30a-5p, mmu-miR-1198-5p, mmu-miR-17-3p, mmu-miR-335-3p, mmu-miR-466q, mmu-miR-23b-3p, mmu-miR-182-5p, mmu-miR-181d-5p, mmu-miR-301b-3p, mmu-miR-3095-3p, mmu-miR-466e-5p, mmu-miR-124-3p, mmu-miR-1192,
mmu-miR-466l-5p, mmu-miR-375-3p, mmu-miR-181b-5p, mmu-miR-149-5p, mmu-miR-7212-3p, mmu-miR-295-5p, mmu-miR-466p-5p, mmu-miR-466m-3p, mmu-miR-467h, mmu-miR-106a-5p, mmu-miR-669c-3p, mmu-miR-15b-5p, mmu-miR-466i-3p, mmu-miR-29b-3p, mmu-miR-374b-5p, mmu-miR-466k, mmu-miR-29b-1-5p, mmu-miR-15a-5p, mmu-miR-329-3p, mmu-miR-327, mmu-let-7e-5p, mmu-miR-200a-3p, mmu-miR-3069-3p, mmu-miR-1953, mmu-miR-126a-3p,
mmu-miR-669m-5p
